Set: GOBP_DOPAMINERGIC_NEURON_DIFFERENTIATION
Species: Homo sapiens
Database: MSigDB 2026.2.Hs, GO biological process
Description: dopaminergic neuron differentiation
Exact source: GO:0071542

Members (34):
CDNF, CSNK1D, CTNNB1, DKK1, EN1, FGF20, FGF8, FOXA1, FOXA2, FZD1, GSK3B, LMX1A, LMX1B, LRP6, MANF, NR4A2, OTX2, PHOX2A, PHOX2B, PITX3, RAC1, RYK, SFRP1, SFRP2, SHH,
TIAM1, VEGFA, VEGFD, WNT1, WNT2, WNT3, WNT3A, WNT5A, WNT9B
